Organism: Homo sapiens
Source: Harmonizome dataset GeneRIF Biological Term Annotations
Set type: biological term
Association: gene-biological term associations from literature-supported statements describing functions of genes
Measurement: association by literature curation

Genes (45):
- ALCAM (activated leukocyte cell adhesion molecule)
- APOE (apolipoprotein E)
- ATF3 (activating transcription factor 3)
- ATF4 (activating transcription factor 4)
- ATP2A2 (ATPase sarcoplasmic/endoplasmic reticulum Ca2+ transporting 2)
- CADM1 (cell adhesion molecule 1)
- CDK1 (cyclin dependent kinase 1)
- COPB2 (coat protein complex I subunit beta 2)
- DRD2 (dopamine receptor D2)
- DRD4 (dopamine receptor D4)
- E2F1 (E2F transcription factor 1)
- EDNRB (endothelin receptor type B)
- EPHB2 (EPH receptor B2)
- EPHB4 (EPH receptor B4)
- FECH (ferrochelatase)
- GJA1 (gap junction protein alpha 1)
- GRIN2B (glutamate ionotropic receptor NMDA type subunit 2B)
- ICOS (inducible T cell costimulator)
- IL2 (interleukin 2)
- IL5 (interleukin 5)
- IRAK1 (interleukin 1 receptor associated kinase 1)
- KCNA3 (potassium voltage-gated channel subfamily A member 3)
- KCNK2 (potassium two pore domain channel subfamily K member 2)
- KIR3DL1 (killer cell immunoglobulin like receptor, three Ig domains and long cytoplasmic tail 1)
- KRAS (KRas proto-oncogene, GTPase)
- KTN1 (kinectin 1)
- LYN (LYN proto-oncogene, Src family tyrosine kinase)
- MIR2909 (microRNA 2909)
- MMACHC (metabolism of cobalamin associated C)
- NDUFAF6 (NADH:ubiquinone oxidoreductase complex assembly factor 6)
- NHERF2 (NHERF family PDZ scaffold protein 2)
- NINJ2 (ninjurin 2)
- NKX2-5 (NK2 homeobox 5)
- PAX2 (paired box 2)
- PTEN (phosphatase and tensin homolog)
- RAVER1 (ribonucleoprotein, PTB binding 1)
- SKP2 (S-phase kinase associated protein 2)
- SLC1A2 (solute carrier family 1 member 2)
- SSBP1 (single stranded DNA binding protein 1)
- TP53 (tumor protein p53)
- TRPV5 (transient receptor potential cation channel subfamily V member 5)
- TRPV6 (transient receptor potential cation channel subfamily V member 6)
- VIM (vimentin)
- WNK4 (WNK lysine deficient protein kinase 4)
- ZC3H7B (zinc finger CCCH-type containing 7B)

Gene set: forward
